Organism: Homo sapiens
Source: DSigDB
Evidence: PubChem bioassay activity

Targets (2):
- AHR (aryl hydrocarbon receptor): AhR Potency (uM) 61.6282 uM
- ESR1 (estrogen receptor 1): Potency 48.953 uM

Compound: 3,4-Dimethylaniline
